Transcription factor: RFX1 (regulatory factor X1)
Species: Homo sapiens
Database: ChEA3 tissue library, ovary
Content: genes co-expressed with the factor in samples of this tissue

Co-expressed genes (300):
ATN1, FGFRL1, BRD4, ZSWIM4, ADGRL1, EFEMP2, LRPAP1, ULK1, RIPOR3, CICP14, INTS1, ZNF316, PFKL, TMEM175, ZNF513, ANKRD20A11P, NCOR2, LAMA5, WDR6, CLIP3, MIB2, RPTOR, PIGQ, PLXNA1, WIZ,
ABHD16B, GJC2, TSC2, CTD-2105E13.6, COL6A2, COL6A1, ZSCAN25, PEX10, INF2, WDR24, SH3TC1, IDUA, ELOA3P, EMC10, CACNA2D2, HACL2, TTYH3, PTPN23, CRIPAK, SLC12A7, LFNG, WFS1, SNX21, KCNJ12, NOTCH3,
HCFC1, PKN1, ZIC1, DGKQ, LRP3, TMEM201, PASK, MGRN1, LIMS2, DTX2P1, SLC2A6, MAP1S, GAK, DNAJC5, NCDN, PKD1P6, DENND4B, ZNF628, ASPNAT, CHERP, RASSF10, LCNL1, DMWD, TRMT61A, CC2D1A,
TNFRSF25, ARHGEF17, PKD1P1, NTN3, ATP13A1, MOB2, LLGL1, FZD10, PALM3, ESPN, CLDN9, AHDC1, MYO9B, PTGER1, TCEA2, PLEKHF1, SLC26A1, SLC6A8, LRFN3, PCNX3, ABHD8, NACC1, OVOL3, KCNT1, FAM43A,
CLDN3, ANAPC5, ZBTB45P1, MED16, RAB40C, LMTK1, TNFRSF1A, FOXK1, TBCD, TSPAN32, CD276, YJU2B, MC1R, XXCOS-LUCA11.5, SCRN2, SCARF2, UCK1, PRDM15, NOD2, ADAM8, TRIM46, MEX3A, DCAF15, GATD3, GTPBP6,
MED26, NOTCH1, SDK2, ADRA2C, C1orf159, ALG12, AVPR2, RHBDF1, ARFRP1, RTEL1-TNFRSF6B, PVALEF, TCHH, CHPF, TNK2, RBBP8NL, MRI1, CCDC71, MLC1, ABCA2, AKT1, CDC5L, SYS1, CTD-2192J16.24, PLEKHG5, PDZD4,
RUNX1, FAAP100, FSCN2, IL4I1, PHRF1, LMX1B, H4C14, AKAP8L, BRME1, SLC19A1, CHFR, PRDM16, DSPP, PLXND1, MGAT3, CASKIN2, DIP2A, SETD1B, ANP32CP, SIX5, JAG2, MICALL2, E4F1, TMEM86B, FBLN2,
B4GALNT4, RBM38, ERF, CTDSP1, PPP1R26P1, GPR153, ACACB, ITGB4, PGAP3, CASZ1, NFIX, CAPN10, DGKZ, UNC5B, CFAP410, FAM171A2, BRF1, PACS2, GAS1, HS6ST1P1, KLHL25, D2HGDH, KDM4B, NPEPL1, CLDN5,
BTBD2, RP11-346C16.2, POMGNT2, MCF2L, SLC35H1, RUNX3, ACVR1B, AQP12B, CH507-9B2.5, SIN3B, GIPC1, ADCY5, GMPPB, RAB11B, LRRTM1, MUC5B, ABTB1, OBSCN, CTC1, ZBTB46, AMDHD2, PLXNB1, SCAP, TELO2, TMC5,
TSSK1B, SV2B, AC007192.4, SUSD2, GLI4, VPS51, TMEM39B, TMEM121, WNK2, OSBPL7, ABCD1, DNAAF5, MEGF6, FZD2, IRF2BPL, CTBP1, ARID1B, SKI, OBSL1, DOK7, P2RY2, NEURL4, CROCC, DNASE1L2, EXD3,
GPR137, MYPOP, TUBGCP2, PML, GRIK5, ESCO1, TBL2, SLC27A1, ZNF75A, TSPEAR, DDX12P, SNHG33, H2AC18, CSKMT, LTBP4, ARVCF, FOXO3B, AC127070.1, IRAK1, JMJD8, CORO1B, DVL3, TBC1D16, NR2F6, BCL9L,
QTRT1, PNPLA6, RNF44, TRAPPC12, RP11-578F21.2, NEU4, NEURL2, VASN, RILPL1, GPR146, UTP3, TMEM88, SETD1A, KIAA2013, RP11-1212A22.1, KCNQ1, WDR90, NELFB, INPP5E, NISCH, H4C16, B4GALT7, TP53TG5, GAA, SCNN1D
